Gene set: PMC3588604-NIHMS50446-supplement-5.xlsx-Table S1b Hits Not Followed up-Gene Symbol Dharmacon
Species: Homo sapiens
Database: Enrichr library Rummagene signatures
Study: PMC3588604
Set type: gene sets mined from supplementary tables of open-access papers
Resource: https://rummagene.com/

Labelled up (330):
ABCE1, ABCF2, ABCF2-H2BK1, ACSM3, ACY3, ADAMTS7, ADH4, AKR1C1, AKR1C2, AKR1C3, AKR1C4, AMY1A, AMY1B, AMY1C, AMY2A, AMY2B, ANGPTL7, ANP32D, APBB1, APOBEC3B, APOBEC3D, APOBEC3F, APOBEC3G, APOBEC3H, ARL10,
ARMC10, ASH1L, ATF7IP, ATM, ATP1A3, ATP6V1B2, ATP6V1D, ATP6V1E1, AVPR1B, AZGP1, BLNK, BTBD8, CACNG6, CACNG7, CAPN13, CAPRIN1, CASP8AP2, CCL18, CCL3, CCL3L1, CCL3L3, CCN1, CCS, CD300C, CD80,
CDH16, CDK11A, CDK11B, CDK15, CEACAM1, CEACAM21, CEACAM5, CEACAM6, CEACAM7, CFL2, CGB1, CGB2, CGB3, CGB5, CGB7, CGB8, CHMP1B, CHRNB4, CLIC4, CNTN2, CPEB1, CRYGD, CST5, CSTF3, CTF1,
CTNNA2, CTNNA3, CUL7, CYP3A43, CYP3A5, DEFB129, DGCR6, DGCR6L, DHCR7, DND1, DOCK11, DSC3, DTWD1, EBF2, ELF5, EMG1, EMILIN3, ENDOG, ENPP7, F11, F8A1, F8A2, F8A3, FABP2, FAM20C,
FBXL8, FCHSD1, FCN1, FCN2, FGF1, FMOD, FOXL1, FOXS1, FRG2, FRG2B, FRG2C, FXYD5, GABRD, GAN, GBGT1, GLTP, GLYCTK, GMPR2, GPER1, GPR135, GPR142, GPR157, GPR17, GPRC5D, GREB1,
GUCY2D, H2AB1, H2AB2, H2AB3, HILPDA, HMGCS1, HTR1B, HTR5A, IDUA, IFNK, IL18BP, INSL3, INSM2, IRF2BP2, IRGM, KCNB2, KCNN1, KCTD1, KIF17, KIF3C, KLF16, KLHL13, KRTAP3-3, KRTAP5-10, KRTAP5-2,
KRTAP5-7, LAD1, LAIR1, LAIR2, LCE1B, LCE1C, LCE1E, LGALS3BP, LHB, LHCGR, LPAR3, LRRN1, LYN, LZTS3, MAK, MANBAL, MAP3K11, MC3R, METTL1, MPDU1, MRPS25, MRTFA, MSX2, MT-ATP8, MT-ND3,
MT1X, MT2A, MTAP, MYO1G, MYOM2, NAP1L5, NDUFB7, NEUROD6, NFIX, NODAL, NOSTRIN, NR1D2, NRG2, NT5M, NTN1, NUDT10, NUDT11, NWD2, OLIG3, OPA1, OPN1LW, OPN1MW, OPN1MW2, OPN1MW3, OR5K4,
OR6B2, OR6B3, OSM, OTOF, PAX1, PDLIM4, PEX5L, PGBD1, PGBD2, PIGZ, PLEK, PLK4, POU1F1, POU4F1, PREP, PRG2, PRM1, PRM2, PSG1, PSG3, PSG4, PSG6, PSG7, PSG8, PSG9,
PSMA6, PSMB6, PSMC5, PSMF1, PTGER4, PTPRH, RAPGEF3, RASSF4, RBMX2, RBP4, RCAN2, RFPL1, RFPL2, RFPL3, RFPL4A, RFPL4AL1, RGS18, RLIM, RNF5, RPF1, RPL21, RPL31, RPL5, RPS12, RPS14,
RREB1, RTN4IP1, RXFP3, SAA1, SAA2, SEC14L4, SEPTIN5, SERBP1, SET, SETSIP, SF1, SFN, SGCA, SGCE, SH3RF3, SIPA1L3, SLC25A30, SLC25A5, SLC36A3, SLC37A2, SLC39A13, SLC9A1, SLC9A9, SLCO1C1, SLU7,
SMN1, SMN2, SMR3B, SNRPA1, SNRPB2, SNRPE, SOX15, SPAG1, SPON1, SPP1, SRR, SRRM4, SRSF1, SRSF10, SSBP1, SSPN, STUB1, SUCNR1, SYNE2, TBC1D10A, TBC1D16, TBC1D17, TDG, TEKT3, TFEB,
TMEM14B, TMEM14C, TMEM14DP, TMEM14EP, TMPRSS5, TNIP3, TNXA, TNXB, TOM1, TPM4, TRIM34, TRIM55, TXNDC12, UGT1A3, UGT1A4, UGT1A5, VANGL2, WTAP, YKT6, ZC4H2, ZHX1, ZNF275, ZNF454, ZNF473, ZNF582,
ZNG1A, ZNG1B, ZNG1C, ZNG1E, ZNG1F
